REACTOME_SCAVENGING_BY_CLASS_A_RECEPTORS
Mus musculus, MSigDB 2026.2.Mm, Reactome pathways

Scavenging by Class A Receptors

Exact source: R-MMU-3000480

Members (8):
- Apoa1 (apolipoprotein A-I)
- Apob (apolipoprotein B)
- Apoe (apolipoprotein E)
- Calr (calreticulin)
- Colec11 (collectin sub-family member 11)
- Hsp90b1 (heat shock protein 90, beta (Grp94), member 1)
- Masp1 (MBL associated serine protease 1)
- Msr1 (macrophage scavenger receptor 1)
